# TNK2

Organism: Homo sapiens
Source: miEAA, miRTarBase mature

microRNAs (12):
- hsa-miR-4779
- hsa-miR-1260a
- hsa-miR-1260b
- hsa-miR-4695-5p
- hsa-miR-4433a-5p
- hsa-miR-181d-3p
- hsa-miR-484
- hsa-miR-5571-3p
- hsa-miR-4266
- hsa-miR-1224-3p
- hsa-miR-24-3p
- hsa-miR-1910-5p
